Organism: Homo sapiens
Source: miEAA, miRPathDB GO Biological process mature

microRNAs (11):
- hsa-miR-101-3p
- hsa-miR-199a-3p
- hsa-miR-199a-5p
- hsa-miR-199b-5p
- hsa-miR-200c-3p
- hsa-miR-29a-3p
- hsa-miR-34c-5p
- hsa-miR-4285
- hsa-miR-451a
- hsa-miR-574-3p
- hsa-miR-892b

microRNA set: learning or memory
